Organism: Schizosaccharomyces pombe
Source: PomBase single-locus phenotype annotations

Genes whose perturbation gives this phenotype (6):
- rad4 (BRCT domain protein Rad4): cut5-T401 (amino_acid_mutation, Not assayed or wild type, Flow cytometry data) PMID:8343962
- ctu1 (cytosolic thiouridylase subunit Ctu1): ctu1-ts21 (unknown, Not assayed or wild type, Flow cytometry data) PMID:18391219
- cut7 (kinesin-5 family plus-end directed microtubule motor, bimC subfamily Cut7): cut7-446 (amino_acid_mutation, Knockdown, Flow cytometry data) PMID:32441227
- dim1 (U4/U6-U5 snRNP complex subunit Dim1): dim1-35 (amino_acid_mutation, Not assayed or wild type, Flow cytometry data) PMID:9182666
- clp1 (Cdc14 family protein phosphatase Clp1): clp1+ (wild_type, Overexpression, Flow cytometry data) PMID:15911625
- hrp1 (CENP-A chaperone, CHD family Hrp1): hrp1+ (wild_type, Overexpression, Flow cytometry data) PMID:10756203

Further genes annotated to more specific terms (37):
abp2, alp21, atp3, bgs1, cce1, cdc14, cdc18, cut8, ddb1, drc1, dss1, eso1, grx5, hsk1, liz1, mal3, mpa1, mpg1, msp1, mti2, mts4, noc3, oca3, orc4, pab1,
pog1, pop1, rad54, rad55, res1, rfc2, rho1, rpn12, rum1, shy1, spp2, tel2

Phenotype: altered DNA level during vegetative growth
A cell phenotype in which the amount of DNA measured in a cell differs from normal when the cell is in the vegetative growth phase of the life cycle.
Identifier: FYPO:0004321
Synonyms: abnormal DNA content during vegetative growth; abnormal DNA level during vegetative growth; altered cellular DNA level during vegetative growth; altered DNA content during vegetative growth
Parent terms: is a altered level of substance in cell during vegetative growth; is a altered DNA level
Child terms with annotated genes: DNA content increased during vegetative growth (24); DNA content decreased during vegetative growth (15)
